# FUTIBATINIB

Organism: Homo sapiens
Source: Harmonizome dataset DGIdb Drug Targets 2026
Set type: drug
Association: protein-drug associations by data aggregation and curation
Measurement: association by data aggregation

Genes (7):
FGFR2, FGFR3, FGFR1, FGFR4, NRAS, BRAF, PIK3CA

Link: https://dgidb.org/results?searchType=drug&searchTerms=FUTIBATINIB
